Organism: Homo sapiens
Source: DGIdb

Targets (6):
- FGFR3 (fibroblast growth factor receptor 3): inhibitor; GuideToPharmacology
- JAK2 (Janus kinase 2): inhibitor; GuideToPharmacology
- JAK3 (Janus kinase 3): inhibitor; GuideToPharmacology
- MUSK (muscle associated receptor tyrosine kinase): inhibitor; GuideToPharmacology
- NTRK1 (neurotrophic receptor tyrosine kinase 1): inhibitor; GuideToPharmacology
- RET (ret proto-oncogene): inhibitor; GuideToPharmacology

Compound: COMPOUND 1D [PMID: 21493067]
